Organism: Homo sapiens
Source: Alliance of Genome Resources disease annotations
Evidence codes: IAGP association of genotype and phenotype; IDA direct assay; IEA electronic annotation; IEP expression pattern; IMP mutant phenotype

Associated genes (82):
- ACSS1 (acyl-CoA synthetase short chain family member 1): implicated, IMP PMID:27539851
- ACSS2 (acyl-CoA synthetase short chain family member 2): implicated, IMP PMID:27539851
- AGER (advanced glycosylation end-product specific receptor): implicated, IMP PMID:15009731
- ANTXR1 (ANTXR cell adhesion molecule 1): implicated, IDA PMID:19609240
- ARPC2 (actin related protein 2/3 complex subunit 2): marker, IEP PMID:19332774
- ASS1 (argininosuccinate synthase 1): implicated, IMP PMID:12359751
- ATRX (ATRX chromatin remodeler): marker, IEP PMID:24468746
- BCL2 (BCL2 apoptosis regulator): marker, IEP PMID:8783649
- BCL2L1 (BCL2 like 1): marker, IEP PMID:17384650
- BMP4 (bone morphogenetic protein 4): implicated, IAGP PMID:19557432
- BRAF (B-Raf proto-oncogene, serine/threonine kinase): implicated via orthology, IEA based on Braf (Mmu) | implicated, IAGP PMID:25623140; IDA PMID:16424035; IMP PMID:22319199; 1 more
- BRCA2 (BRCA2 DNA repair associated): implicated, IAGP PMID:18024013
- BRD2 (bromodomain containing 2): marker, IEP PMID:23950209
- BRD4 (bromodomain containing 4): marker, IEP PMID:23950209
- CAT (catalase): implicated, IDA PMID:9758419
- CAV1 (caveolin 1): marker, IEP PMID:22134245
- CD40 (CD40 molecule): implicated, IMP PMID:17327609
- CDC20 (cell division cycle 20): implicated via orthology, IEA based on CDC20 (Sce)
- CDKN1A (cyclin dependent kinase inhibitor 1A): marker, IEP PMID:9194578; IEP PMID:22311377
- CDKN2A (cyclin dependent kinase inhibitor 2A): implicated, IAGP PMID:9168184; IAGP
- CHI3L1 (chitinase 3 like 1): marker, IEP PMID:16456816
- CTLA4 (cytotoxic T-lymphocyte associated protein 4): implicated, IAGP PMID:23641913; IMP PMID:24041689
- CTNS (cystinosin, lysosomal cystine transporter): implicated via orthology, IEA based on ERS1 (Sce)
- EHMT2 (euchromatic histone lysine methyltransferase 2): marker, IEP PMID:24658378
- ELN (elastin): marker, IEP PMID:19032378; IEP PMID:11979070
- ERCC2 (ERCC excision repair 2, TFIIH core complex helicase subunit): implicated, IAGP PMID:21390047
- ERCC5 (ERCC excision repair 5, endonuclease): implicated, IAGP PMID:21390047
- ESR1 (estrogen receptor 1): marker, IEP PMID:19153340
- ESR2 (estrogen receptor 2): marker, IEP PMID:19153340
- FAS (Fas cell surface death receptor): implicated, IAGP PMID:16538172
- FASLG (Fas ligand): implicated, IAGP PMID:16538172
- FLT1 (fms related receptor tyrosine kinase 1): marker, IEP PMID:21730877
- GALC (galactosylceramidase): implicated via orthology, IEA based on galcb (Dre)
- GGT1 (gamma-glutamyltransferase 1): marker, IEP PMID:6120756
- GPER1 (G protein-coupled estrogen receptor 1): marker, IEP PMID:28467693
- GSTP1 (glutathione S-transferase pi 1): implicated, IAGP PMID:23568549
- HLA-DQA1 (major histocompatibility complex, class II, DQ alpha 1): implicated, IAGP PMID:16433795
- ICAM1 (intercellular adhesion molecule 1): marker, IEP PMID:8599446
- IER2 (immediate early response 2): marker, IEP PMID:34611309
- IKBKB (inhibitor of nuclear factor kappa B kinase subunit beta): implicated, IMP PMID:19276165
- IL1B (interleukin 1 beta): implicated, IDA PMID:1966551
- IL1RN (interleukin 1 receptor antagonist): implicated, IDA PMID:8168095
- IL2 (interleukin 2): implicated, IDA PMID:11884028
- ING3 (inhibitor of growth family member 3): implicated via orthology, IEA based on YNG2 (Sce)
- ING4 (inhibitor of growth family member 4): implicated via orthology, IEA based on YNG2 (Sce)
- ING5 (inhibitor of growth family member 5): implicated via orthology, IEA based on YNG2 (Sce)
- JUNB (JunB proto-oncogene, AP-1 transcription factor subunit): implicated, IMP PMID:28976960
- KDM2A (lysine demethylase 2A): implicated via orthology, IEA based on kdm2aa (Dre)
- KDM7A (lysine demethylase 7A): implicated, IMP PMID:22143793
- KDR (kinase insert domain receptor): marker, IEP PMID:15714119; IEP PMID:21730877
- KIT (KIT proto-oncogene, receptor tyrosine kinase): marker, IEP PMID:9310959
- LRP1B (LDL receptor related protein 1B): implicated, IAGP PMID:31164891
- LTA (lymphotoxin alpha): marker, IEP PMID:9182821
- MAPK1 (mitogen-activated protein kinase 1): implicated, IMP PMID:28976960
- MC1R (melanocortin 1 receptor): implicated, IAGP PMID:17434924; IAGP PMID:8894704
- MGMT (O-6-methylguanine-DNA methyltransferase): marker via orthology, IEA based on Mgmt (Rno)
- MITF (melanocyte inducing transcription factor): marker, IEP PMID:15103749
- MYO5A (myosin VA): implicated via orthology, IEA based on MYO4 (Sce)
- MYO5B (myosin VB): implicated via orthology, IEA based on MYO4 (Sce)
- NAF1 (nuclear assembly factor 1 ribonucleoprotein): implicated, IAGP PMID:25231748
- NFKB1 (nuclear factor kappa B subunit 1): implicated, IAGP PMID:17492467
- NFKBIA (NFKB inhibitor alpha): implicated, IAGP PMID:17492467
- NRAS (NRAS proto-oncogene, GTPase): implicated, IAGP PMID:25393105
- NUF2 (NUF2 component of NDC80 kinetochore complex): marker, IEP PMID:27237743
- PPARGC1A (PPARG coactivator 1 alpha): marker, IEP PMID:23416000
- PRAME (PRAME nuclear receptor transcriptional regulator): marker, IEP PMID:27505074; IEP PMID:9047241
- RAP1GAP (RAP1 GTPase activating protein): marker, IEP PMID:19147557
- RHOB (ras homolog family member B): implicated via orthology, IEA based on Rhob (Rno)
- RNASET2 (ribonuclease T2): implicated, IMP PMID:27014725
- RTEL1 (regulator of telomere elongation helicase 1): implicated, IAGP PMID:25231748
- SETDB1 (SET domain bifurcated histone lysine methyltransferase 1): marker, IEP PMID:24673285
- SOD2 (superoxide dismutase 2): marker, IEP PMID:8541726
- SOX2 (SRY-box transcription factor 2): marker, IEP PMID:21410764
- STN1 (STN1 subunit of CST complex): implicated, IAGP PMID:25231748
- TERC (telomerase RNA component): implicated, IAGP PMID:25231748 | marker, IEP PMID:14654933
- TERT (telomerase reverse transcriptase): marker, IEP PMID:14654933 | implicated, IAGP PMID:25231748
- TLR4 (toll like receptor 4): implicated, IAGP PMID:22552381
- TP53 (tumor protein p53): implicated via orthology, IEA based on tp53 (Dre) | implicated, IDA PMID:16094622; IAGP PMID:23568549
- TRAPPC1 (trafficking protein particle complex subunit 1): implicated via orthology, IEA based on BET5 (Sce)
- TYR (tyrosinase): marker, IEP PMID:8609659 | implicated, IDA PMID:22834951
- VDR (vitamin D receptor): implicated, IAGP PMID:19105801; IAGP PMID:10690530
- VEGFA (vascular endothelial growth factor A): marker, IEP PMID:12946796

Further genes annotated to more specific terms (36):
AFF4 AGT ARHGAP44 BAP1 CCL2 CDK4 CHAF1B CRP CTCF DDR1 DNMT3B EIF1AX EIF1AY EML1 FANCA FANCD2 GRM1 GSTM1 GSTT1 HIF1A HLA-B IGF1 KDM5B MBD4 MCAM
MIR21 MMP1 MMP2 MMP9 OCA2 PDCD4 POT1 SERPINE1 STAT3 STK11 XRCC3

Disease: melanoma
A cell type cancer that has material basis in abnormally proliferating cells derives from melanocytes which are found in skin, the bowel and the eye.
Identifier: DOID:1909
Synonyms: Malignant Melanoma; malignant melanomas; Malignant Melanoma, Somatic; melanomas; naevocarcinoma
Parent terms: is a cell type cancer; is a Nevi and Melanomas
Child terms with annotated genes: melanoma and neural system tumor syndrome (1); uveal melanoma (16); familial melanoma (9); skin melanoma (36)
